# KCND1

Organism: Homo sapiens
Source: miEAA, miRTarBase mature

microRNAs (13):
hsa-miR-1-3p, hsa-miR-135b-3p, hsa-miR-26b-5p, hsa-miR-3150b-3p, hsa-miR-4434, hsa-miR-4516, hsa-miR-4784, hsa-miR-5703, hsa-miR-6783-5p, hsa-miR-6824-5p, hsa-miR-6825-5p, hsa-miR-7106-5p, hsa-miR-765
